# Transcription regulation by bZIP transcription factor

Organism: Homo sapiens
Source: PANTHER Pathway, Enrichment Map gene sets

Genes (47):
BRF1, BRF2, CFAP20, CREB3L1, CREB3L2, CREB3L3, CREB3L4, CREB5, CREBBP, EP300, GTF2A1, GTF2A1L, GTF2A2, GTF2B, GTF2E1, GTF2E2, GTF2F1, GTF2F2, GTF2H1, GTF2H3, GTF2H4, MTERF2, POLR2C, POLR2E, POLR2F,
POLR2H, POLR2L, PRKAR1A, PRKAR1B, PRKAR2A, PRKAR2B, PSMC3IP, TAF11, TAF12, TAF1C, TAF2, TAF4, TAF6, TAF7, TAF8, TAF9, TAF9B, TBP, TBPL1, TBPL2, TTF1, TTF2

Identifier: P00055
